# constipated WBPhenotype:0000651

Organism: Caenorhabditis elegans
Source: WormEnrichr library RNAi Phenotypes WormBase 2018
Set type: genes associated with a phenotype

Genes (13):
abtm-1, dsc-1, eps-8, inx-16, itr-1, lat-1, mab-9, peb-1, sec-23, ten-1, tni-1, tni-3, unc-27
